Organism: Xenopus tropicalis
Source: Alliance of Genome Resources disease annotations
Evidence codes: IEA electronic annotation

Associated genes (1):
- col6a2 (collagen, type VI, alpha 2): implicated via orthology, IEA based on COL6A2 (Hsa)

Disease: Bethlem myopathy 1B
A Bethlem myopathy that has material basis in heterozygous, compound heterozygous, or homozygous mutation in the COL6A2 gene on chromosome 21q22.
Identifier: DOID:0061199
Synonyms: BTHLM1B
Parent terms: is a Bethlem myopathy; is a autosomal dominant disease; is a autosomal recessive disease
